Organism: Homo sapiens
Source: miEAA, miRTarBase mature

microRNAs (1):
hsa-miR-335-5p

microRNA set: MAGEB1
